Organism: Gallus gallus
Source: Gene Ontology annotations
Aspect: molecular function
Evidence codes: IEA electronic annotation

Genes annotated directly (1):
- SLC5A1 (solute carrier family 5 member 1): enables, IEA

GO term: alpha-glucoside transmembrane transporter activity
Enables the transfer of alpha-glucosides from one side of a membrane to the other. Alpha-glucosides are glycosides in which the sugar group is a glucose residue, and the anomeric carbon of the bond is in an alpha configuration.
Identifier: GO:0015151
Parent terms: is a glucoside transmembrane transporter activity
